# GO0042104 positive regulation of activated t cell proliferation

Organism: Homo sapiens
Source: miEAA, miRWalk GO mature

microRNAs (25):
hsa-let-7a-5p, hsa-miR-101-3p, hsa-miR-1229-3p, hsa-miR-124-3p, hsa-miR-125b-5p, hsa-miR-126-3p, hsa-miR-128-3p, hsa-miR-150-5p, hsa-miR-155-5p, hsa-miR-16-5p, hsa-miR-181c-5p, hsa-miR-21-5p, hsa-miR-222-3p, hsa-miR-23b-3p, hsa-miR-27a-3p, hsa-miR-324-3p, hsa-miR-335-5p, hsa-miR-346, hsa-miR-373-3p, hsa-miR-484, hsa-miR-615-5p, hsa-miR-766-3p, hsa-miR-877-5p, hsa-miR-93-3p, hsa-miR-93-5p
